tracheal pit formation in open tracheal system
Drosophila melanogaster, Gene Ontology annotations

Formation of the tracheal pits, the first tube-like structures to form in the open tracheal system. Once cells are determined to their tracheal cell fate, the tracheal pits arise by invagination of each ectodermal cluster of tracheal placode cells, between 5 and 7 hours after egg laying. An example of this is found in Drosophila melanogaster.

Identifier: GO:0035202
Parent terms: is a anatomical structure formation involved in morphogenesis; part of open tracheal system development
Aspect: biological process
Evidence codes: IEP expression pattern; IGI genetic interaction; IMP mutant phenotype

Genes annotated directly (10):
- rl (rolled): involved in, IEP PMID:29983336
- btl (breathless): involved in, IMP PMID:16818611
- rho (rhomboid): involved in, IMP PMID:16818611; IEP PMID:29983336
- Timp (Tissue inhibitor of metalloproteases): involved in, IMP PMID:19751719
- cv-c (crossveinless c): involved in, IMP PMID:16818611
- Mmp2 (Matrix metalloproteinase 2): involved in, IMP PMID:19751719
- Trhn (Tryptophan hydroxylase neuronal): involved in, IEP PMID:29983336
- trh (trachealess): involved in, IMP PMID:16818611
- salm (spalt major): involved in, IMP PMID:16818611
- Rho1 (Rho1): involved in, IGI with cv-c PMID:16818611
